presynaptic membrane
Homo sapiens, Gene Ontology annotations

A specialized area of membrane of the axon terminal that faces the plasma membrane of the neuron or muscle fiber with which the axon terminal establishes a synaptic junction; many synaptic junctions exhibit structural presynaptic characteristics, such as conical, electron-dense internal protrusions, that distinguish it from the remainder of the axon plasma membrane.

Identifier: GO:0042734
Synonyms: pre-synaptic membrane; presynaptic plasma membrane
Parent terms: is a synaptic membrane; part of presynapse
Child terms with annotated genes: presynaptic active zone membrane (37); presynaptic endocytic zone membrane (8); extrinsic component of presynaptic membrane (9)
Aspect: cellular component
Evidence codes: EXP inferred from experiment; IBA biological aspect of ancestor; IDA direct assay; IEA electronic annotation; ISS sequence or structural similarity; NAS non-traceable author statement; TAS traceable author statement

Genes annotated directly (32):
- CHRNA3 (cholinergic receptor nicotinic alpha 3 subunit): is active in, TAS PMID:20881005
- CHRNA4 (cholinergic receptor nicotinic alpha 4 subunit): is active in, TAS PMID:20881005; IEA | located in, ISS
- CHRNA5 (cholinergic receptor nicotinic alpha 5 subunit): is active in, TAS PMID:20881005
- CHRNA6 (cholinergic receptor nicotinic alpha 6 subunit): is active in, ISS; IEA
- CHRNB2 (cholinergic receptor nicotinic beta 2 subunit): is active in, TAS PMID:20881005 | located in, IEA
- CHRNB4 (cholinergic receptor nicotinic beta 4 subunit): is active in, TAS PMID:20881005 | located in, IEA
- DENND1A (DENN domain containing 1A): located in, EXP PMID:20937701; IEA
- ERC1 (ELKS/RAB6-interacting/CAST family member 1): located in, TAS PMID:12391317; ISS; IEA
- GABBR1 (gamma-aminobutyric acid type B receptor subunit 1): is active in, IEA | located in, IEA
- GRIN1 (glutamate ionotropic receptor NMDA type subunit 1): is active in, ISS (part of neuron)
- GRIN3B (glutamate ionotropic receptor NMDA type subunit 3B): is active in, ISS (part of neuron)
- KCNA2 (potassium voltage-gated channel subfamily A member 2): is active in, IEA | located in, ISS; IEA
- KCNC1 (potassium voltage-gated channel subfamily C member 1): is active in, IBA; IEA | located in, ISS; IEA
- KCNC2 (potassium voltage-gated channel subfamily C member 2): is active in, IBA; IEA | located in, ISS; IEA
- KCTD8 (potassium channel tetramerization domain containing 8): is active in, IEA | located in, IEA
- NRXN1 (neurexin 1): located in, TAS PMID:15797875; ISS (part of hippocampal pyramidal neuron); ISS (part of CA1 stratum radiatum); ISS; 1 more
- NRXN2 (neurexin 2): located in, IEA; ISS
- PICK1 (protein interacting with PRKCA 1): located in, IDA PMID:11343649
- RIMS1 (regulating synaptic membrane exocytosis 1): is active in, IBA | located in, NAS PMID:11438518; ISS; IEA
- SCRIB (scribble planar cell polarity protein): colocalizes with, IDA PMID:15182672
- SLC1A2 (solute carrier family 1 member 2): is active in, IDA (part of cerebral cortex) PMID:21258616
- SLC4A8 (solute carrier family 4 member 8): located in, ISS (part of brain); IEA
- SLC5A7 (solute carrier family 5 member 7): located in, EXP PMID:11027560; IDA PMID:12969261; IDA PMID:27569547; IEA
- SNAP25 (synaptosome associated protein 25): located in, TAS PMID:15217342; NAS PMID:26635000; IEA
- SNCAIP (synuclein alpha interacting protein): located in, NAS PMID:11956199
- STX1A (syntaxin 1A): located in, NAS PMID:26635000; IEA
- STX1B (syntaxin 1B): located in, NAS PMID:26635000
- SYT1 (synaptotagmin 1): is active in, IDA PMID:25973365 | located in, IEA
- SYT7 (synaptotagmin 7): is active in, IEA | located in, ISS; IEA
- VAMP1 (vesicle associated membrane protein 1): located in, NAS PMID:26635000
- VAMP2 (vesicle associated membrane protein 2): located in, NAS PMID:26635000
- ZDHHC17 (zDHHC palmitoyltransferase 17): located in, EXP PMID:18032660; IEA

Genes annotated directly: located in, ISS (6):
CASK, ERC2, GPER1, NPTN, PDE2A, PICALM

Genes annotated directly: is active in, IEA (51):
- ABCC8 (ATP binding cassette subfamily C member 8)
- ANO1 (anoctamin 1)
- ATP2B2 (ATPase plasma membrane Ca2+ transporting 2)
- CADM1 (cell adhesion molecule 1)
- CASR (calcium sensing receptor)
- CHRM1 (cholinergic receptor muscarinic 1)
- CNR1 (cannabinoid receptor 1)
- CNTN1 (contactin 1)
- CNTN5 (contactin 5)
- CNTN6 (contactin 6)
- CNTNAP2 (contactin associated protein 2)
- CTNNB1 (catenin beta 1)
- DRD1 (dopamine receptor D1)
- EPHA4 (EPH receptor A4)
- EPHB2 (EPH receptor B2)
- ERBB2 (erb-b2 receptor tyrosine kinase 2)
- ERBB4 (erb-b2 receptor tyrosine kinase 4)
- FLRT2 (fibronectin leucine rich transmembrane protein 2)
- GABRA5 (gamma-aminobutyric acid type A receptor subunit alpha5)
- GABRR1 (gamma-aminobutyric acid type A receptor subunit rho1)
- GLRA3 (glycine receptor alpha 3)
- GNAO1 (G protein subunit alpha o1)
- GNB5 (G protein subunit beta 5)
- GPR151 (G protein-coupled receptor 151)
- GRIA1 (glutamate ionotropic receptor AMPA type subunit 1)
- HTR1B (5-hydroxytryptamine receptor 1B)
- HTR2A (5-hydroxytryptamine receptor 2A)
- IGSF8 (immunoglobulin superfamily member 8)
- KCNJ3 (potassium inwardly rectifying channel subfamily J member 3)
- KCNJ9 (potassium inwardly rectifying channel subfamily J member 9)
- LPAR1 (lysophosphatidic acid receptor 1)
- NAPEPLD (N-acyl phosphatidylethanolamine phospholipase D)
- NCSTN (nicastrin)
- OPRD1 (opioid receptor delta 1)
- OPRK1 (opioid receptor kappa 1)
- PCDH17 (protocadherin 17)
- PPFIA2 (PPFI scaffold protein A2)
- PSEN1 (presenilin 1)
- PSEN2 (presenilin 2)
- PSENEN (presenilin enhancer, gamma-secretase subunit)
- PTPRS (protein tyrosine phosphatase receptor type S)
- RAC1 (Rac family small GTPase 1)
- RGS7 (regulator of G protein signaling 7)
- RGS7BP (regulator of G protein signaling 7 binding protein)
- RGS9 (regulator of G protein signaling 9)
- SCN10A (sodium voltage-gated channel alpha subunit 10)
- SLC1A6 (solute carrier family 1 member 6)
- SLC6A11 (solute carrier family 6 member 11)
- SLC6A3 (solute carrier family 6 member 3)
- SLC6A4 (solute carrier family 6 member 4)
- SLC6A9 (solute carrier family 6 member 9)

Genes annotated directly: is active in, IBA (8):
EFNB1, UNC13B, RIMS3, CHRFAM7A, KCNC4, GRIK1, GRIK3, RAB3GAP2

Genes annotated directly: located in, IEA (20):
- ADORA1 (adenosine A1 receptor)
- ADORA2A (adenosine A2a receptor)
- ADORA3 (adenosine A3 receptor)
- CADPS2 (calcium dependent secretion activator 2)
- GAD2 (glutamate decarboxylase 2)
- GRIN2A (glutamate ionotropic receptor NMDA type subunit 2A)
- GRIN2D (glutamate ionotropic receptor NMDA type subunit 2D)
- GRM2 (glutamate metabotropic receptor 2)
- GRM3 (glutamate metabotropic receptor 3)
- GRM7 (glutamate metabotropic receptor 7)
- IL31RA (interleukin 31 receptor A)
- KCTD12 (potassium channel tetramerization domain containing 12)
- KCTD16 (potassium channel tetramerization domain containing 16)
- LRFN3 (leucine rich repeat and fibronectin type III domain containing 3)
- LRRC4B (leucine rich repeat containing 4B)
- MPP4 (MAGUK p55 scaffold protein 4)
- NAPA (NSF attachment protein alpha)
- PCDH8 (protocadherin 8)
- SYP (synaptophysin)
- ZNRF2 (zinc and ring finger 2)

Genes annotated directly: is active in, IBA; IEA (7):
ADAM23, CADM3, CHRNA7, DRD2, EFNB2, EFNB3, SLC6A2

Genes annotated directly: located in, ISS; IEA (19):
ADAM11 ADCY8 ATP2B1 ATP2B3 CNTNAP4 FBXO45 FLRT3 FMR1 GPR158 KCNA1 KCNH1 NECTIN1 NLGN2 NRXN3 OTOF PI4K2A PRRT2 SYAP1 TENM2

Genes annotated directly: is active in, IBA | located in, ISS; IEA (5):
- ADGRL1 (adhesion G protein-coupled receptor L1)
- GRIK4 (glutamate ionotropic receptor kainate type subunit 4)
- GRIK5 (glutamate ionotropic receptor kainate type subunit 5)
- IGSF21 (immunoglobin superfamily member 21)
- UNC13A (unc-13 homolog A)

Genes annotated directly: is active in, IBA | located in, IEA (5):
GRIK2, GRIPAP1, KCNC3, RIMS2, UNC13C

Complexes and other annotated entities (4):
- SNARE complex STX1A-SNAP25-VAMP2: located in, NAS PMID:26635000
- SNARE complex STX1B-SNAP25-VAMP1: located in, NAS PMID:26635000
- SNARE complex STX1A-SNAP25-VAMP1: located in, NAS PMID:26635000
- SNARE complex STX1B-SNAP25-VAMP2: located in, NAS PMID:26635000

Further genes annotated to more specific terms (35):
ADRA2A AP2B1 AP2M1 ATP2B4 C1QA C1QB C1QC CACNA1A CACNA1D CACNA2D1 CACNA2D3 CDH10 CLTA CLTB CLTC CPLX3 CTNNA2 DNAJC6 FZD3 GABRB1 GPM6A HCN1 ITGA3 KCNJ8 LPAR2
NTM NTNG1 NTNG2 P2RX1 P2RY1 SNAP91 STX11 STX19 STX2 SYT11
